# increased variability in muscle fiber diameter

Organism: Homo sapiens
Source: Harmonizome dataset HPO Gene-Disease Associations
Set type: phenotype
Association: gene-phenotype associations by mapping disease genes to disease phenotypes
Measurement: association by data aggregation

An abnormally high degree of muscle fiber size variation. This phenotypic feature can be observed upon muscle biopsy. (Human Phenotype Ontology, HP_0003557)

Genes (14):
COL6A1, COL6A2, COL6A3, DPM3, DYSF, FHL1, ITGA7, OPA1, POLG, RYR1, SELENON, STIM1, TCAP, TRIM32

Link: http://compbio.charite.de/hpoweb/showterm?id=HP:0003557
